Organism: Mus musculus
Source: Gene Ontology annotations
Aspect: biological process
Evidence codes: IEA electronic annotation

Genes annotated directly (1):
- Glrx5 (glutaredoxin 5): involved in, IEA

GO term: sulfate ion homeostasis
Any process involved in the maintenance of an internal steady state of sulfate ions within an organism or cell.
Identifier: GO:0055063
Synonyms: sulfate homeostasis; sulphate ion homeostasis
Parent terms: is a inorganic ion homeostasis
